peptide histaminyltransferase activity
Bos taurus, Gene Ontology annotations

Catalysis of the reaction: histamine + L-glutaminyl-[protein] = 5-histaminyl-L-glutamyl-[protein].

Identifier: GO:0120299
Parent terms: is a acyltransferase activity, transferring groups other than amino-acyl groups
Aspect: molecular function
Evidence codes: IEA electronic annotation; ISS sequence or structural similarity

Genes annotated directly (1):
- TGM2 (transglutaminase 2): enables, IEA; ISS
